SIT1 (Saccharomyces cerevisiae): relations recorded in curated interaction databases

SIT1 interacts with CCR4 (BioGRID) [PMID 29158339].